hippo signaling
Dictyostelium discoideum, Gene Ontology annotations

An intracellular signaling cascade that starts with the activation of hippo (STK4/MST1 and STK3/MST2 in mammals and hpo kinase in Drosophila). Hippo then phosphorylates LATS1/2, which in turn phosphoylates the transcriptional co-activator YAP1 (yki in Drosophila), leading to its cytosolic retention and/or degradation.

Identifier: GO:0035329
Synonyms: hippo signal transduction; hippo signaling pathway
Parent terms: is a intracellular signal transduction
Aspect: biological process
Evidence codes: IDA direct assay

Genes annotated directly (1):
- svkA (STE20 family protein kinase): involved in, IDA PMID:25607232
